Relations of Homo sapiens TBCA in curated interaction databases, through Pathway Commons

TBCA interacts with ACOT7 (BioGRID) [PMID 35008187]; AHCYL1 (BioGRID) [PMID 22939629]; ALDH4A1 (BioGRID) [PMID 31536960]; ALDH7A1 (BioGRID) [PMID 31536960]; ARFIP1 (BioGRID) [PMID 26344197]; ARHGDIA (BioGRID) [PMID 24981860]; BAP1 (BioGRID) [PMID 35446349]; BCAR1 (IntAct) [PMID 28007913]; BCL6 (BioGRID) [PMID 35008187]; BID (BioGRID) [PMID 31536960]; CAV1 (IntAct/BioGRID) [PMID 31980649]; CCNF (BioGRID) [PMID 33729478]; CDC42 (BioGRID) [PMID 31478661]; CDK2 (IntAct) [PMID 17353931]; CFTR (IntAct) [PMID 36012204]; CLIC4 (BioGRID) [PMID 31536960]; COA7 (BioGRID) [PMID 31536960]; COX17 (BioGRID) [PMID 26344197]; COX4I1 (BioGRID) [PMID 31536960]; COX5A (BioGRID) [PMID 31536960]; CRYZ (BioGRID) [PMID 31536960]; CST1 (BioGRID) [PMID 36369321]; CSTB (BioGRID) [PMID 24981860]; CTSB (BioGRID) [PMID 31536960]; CYCS (BioGRID) [PMID 24981860].
TBCA interacts with DDTL (BioGRID) [PMID 24981860]; DGUOK (BioGRID) [PMID 31536960]; EIF1B (IntAct) [PMID 17353931]; EIF4EBP2 (BioGRID) [PMID 26344197]; ENO1 (BioGRID) [PMID 31536960]; EPHA6 (IntAct/BioGRID) [PMID 35384245]; ERBB3 (IntAct/BioGRID) [PMID 31980649]; EZH2 (BioGRID) [PMID 36517590]; FXN (BioGRID) [PMID 31536960]; GATD3 (BioGRID) [PMID 31536960]; GDPGP1 (BioGRID) [PMID 26344197]; GLRX5 (BioGRID) [PMID 31536960]; GRHPR (BioGRID) [PMID 31536960]; GSTP1 (BioGRID) [PMID 31536960]; GUK1 (BioGRID) [PMID 31536960]; HINT1 (BioGRID) [PMID 31536960]; HLA-B (IntAct) [PMID 17353931]; HLA-C (IntAct) [PMID 17353931]; HMGXB4 (IntAct/BioGRID) [PMID 26496610]; HNF1A (IntAct) [PMID 17353931]; HSPA1A (BioGRID) [PMID 32687490]; HSPA1B (BioGRID) [PMID 32687490]; HSPA7 (BioGRID) [PMID 32687490]; IKBKE (IntAct) [PMID 17353931]; ISCA2 (BioGRID) [PMID 31536960].
TBCA interacts with KIF14 (BioGRID) [PMID 31586073]; LACTB2 (BioGRID) [PMID 31536960]; LAP3 (BioGRID) [PMID 31536960]; LYRM2 (BioGRID) [PMID 31536960]; MAPT (IntAct) [PMID 35063084]; MARCHF5 (BioGRID) [PMID 34747980]; MCC (IntAct) [PMID 17353931]; MDH1 (BioGRID) [PMID 24981860]; MDM2 (IntAct) [PMID 20195357]; MICAL1 (BioGRID) [PMID 33961781]; MPST (BioGRID) [PMID 31536960]; MSRB3 (BioGRID) [PMID 31536960]; MTPN (BioGRID) [PMID 24981860]; MYC (BioGRID) [PMID 35013218]; OTUB1 (IntAct) [PMID 26752685]; PIN1 (BioGRID) [PMID 26344197]; PLAUR (BioGRID) [PMID 22939629]; PLS1 (BioGRID) [PMID 33961781]; PMPCA (BioGRID) [PMID 31536960]; PPA2 (BioGRID) [PMID 31536960]; PRDX6 (BioGRID) [PMID 31536960]; PRNP (IntAct/BioGRID) [PMID 29791485]; PSAP (BioGRID) [PMID 31536960]; PSPC1 (BioGRID) [PMID 35831314]; RAB11FIP5 (BioGRID) [PMID 31536960].
TBCA interacts with RIPK4 (IntAct/BioGRID) [PMID 32707033]; RPS28 (BioGRID) [PMID 24981860]; RXRB (IntAct) [PMID 20195357]; SEC31A (BioGRID) [PMID 26344197]; SMARCB1 (IntAct) [PMID 30108113]; SNRPF (BioGRID) [PMID 22939629]; SOD1 (IntAct/BioGRID) [PMID 29128334]; STAT1 (IntAct) [PMID 26966684]; TAF9 (IntAct/BioGRID) [PMID 20195357]; TEK (IntAct/BioGRID) [PMID 35384245]; TERF2IP (IntAct/BioGRID) [PMID 21044950]; THEM4 (BioGRID) [PMID 31536960]; TIGAR (BioGRID) [PMID 31536960]; TNIK (IntAct) [PMID 17353931]; TNIP2 (BioGRID) [PMID 27609421]; TRAF6 (IntAct) [PMID 17353931]; TRIM24 (IntAct/BioGRID) [PMID 24981860]; TRIM67 (BioGRID) [PMID 36215168]; TUBB4B (BioGRID) [PMID 35271311]; TXN2 (BioGRID) [PMID 31536960]; TXNDC12 (BioGRID) [PMID 31536960]; VHL (IntAct) [PMID 17353931]; ZNRD2 (BioGRID) [PMID 22939629]; ZRANB1 (BioGRID) [PMID 35944360].